Organism: Homo sapiens
Source: miEAA, GO Annotations indirect mature

microRNAs (293):
hsa-miR-195-3p, hsa-miR-5585-3p, hsa-miR-25-5p, hsa-miR-6783-5p, hsa-miR-143-5p, hsa-miR-519c-3p, hsa-miR-558, hsa-miR-17-5p, hsa-miR-1234-3p, hsa-miR-766-3p, hsa-miR-93-5p, hsa-miR-6799-5p, hsa-miR-20b-3p, hsa-miR-1247-3p, hsa-miR-6748-3p, hsa-miR-629-3p, hsa-miR-92a-3p, hsa-miR-5571-5p, hsa-miR-3910, hsa-miR-550a-5p, hsa-miR-330-3p, hsa-miR-548ah-5p, hsa-miR-128-3p, hsa-miR-7151-3p, hsa-miR-181a-5p,
hsa-miR-4514, hsa-miR-3145-5p, hsa-miR-6727-3p, hsa-miR-502-5p, hsa-miR-450a-1-3p, hsa-miR-362-3p, hsa-miR-6821-3p, hsa-miR-6513-3p, hsa-miR-4742-5p, hsa-miR-6741-3p, hsa-miR-150-5p, hsa-miR-99a-5p, hsa-miR-652-3p, hsa-miR-6778-3p, hsa-miR-615-3p, hsa-miR-29b-3p, hsa-miR-484, hsa-miR-660-3p, hsa-miR-6832-3p, hsa-miR-4443, hsa-miR-5093, hsa-miR-23a-5p, hsa-miR-3972, hsa-miR-29a-3p, hsa-miR-4796-3p,
hsa-miR-526b-3p, hsa-miR-20b-5p, hsa-miR-323b-3p, hsa-miR-4722-3p, hsa-miR-4254, hsa-miR-30c-1-3p, hsa-miR-5682, hsa-miR-885-5p, hsa-miR-6761-5p, hsa-miR-3120-5p, hsa-miR-1343-5p, hsa-miR-6791-3p, hsa-miR-3925-5p, hsa-miR-4438, hsa-miR-4487, hsa-miR-6516-5p, hsa-miR-1233-5p, hsa-miR-4728-5p, hsa-miR-26a-5p, hsa-miR-6512-3p, hsa-miR-765, hsa-miR-4483, hsa-miR-3689b-3p, hsa-miR-6504-3p, hsa-miR-30b-3p,
hsa-miR-519d-3p, hsa-miR-106b-3p, hsa-miR-3689d, hsa-miR-658, hsa-miR-562, hsa-miR-655-5p, hsa-miR-6783-3p, hsa-miR-3612, hsa-miR-4537, hsa-miR-4680-3p, hsa-miR-1297, hsa-miR-3150a-3p, hsa-miR-6829-3p, hsa-miR-214-5p, hsa-miR-4251, hsa-miR-3662, hsa-miR-26b-5p, hsa-miR-1245a, hsa-miR-32-5p, hsa-miR-2467-3p, hsa-miR-6511a-5p, hsa-miR-5186, hsa-miR-4279, hsa-miR-1271-3p, hsa-miR-6756-3p,
hsa-miR-3122, hsa-miR-3165, hsa-miR-4284, hsa-miR-506-3p, hsa-miR-4478, hsa-miR-4722-5p, hsa-miR-377-5p, hsa-miR-6742-3p, hsa-miR-3127-3p, hsa-miR-519b-3p, hsa-miR-183-3p, hsa-miR-6086, hsa-miR-101-3p, hsa-miR-4667-5p, hsa-miR-3926, hsa-miR-29c-3p, hsa-miR-32-3p, hsa-miR-6732-3p, hsa-miR-181d-5p, hsa-miR-6788-5p, hsa-let-7a-5p, hsa-miR-6811-3p, hsa-miR-6840-3p, hsa-miR-4700-5p, hsa-miR-21-3p,
hsa-miR-3929, hsa-miR-8089, hsa-miR-483-5p, hsa-miR-6849-3p, hsa-miR-92b-3p, hsa-miR-510-5p, hsa-miR-887-5p, hsa-miR-889-3p, hsa-miR-302f, hsa-miR-4421, hsa-miR-4329, hsa-miR-4308, hsa-miR-1227-3p, hsa-miR-5699-3p, hsa-miR-1910-3p, hsa-miR-34c-3p, hsa-miR-4653-5p, hsa-miR-4465, hsa-miR-519a-3p, hsa-miR-6506-5p, hsa-miR-6880-5p, hsa-miR-619-5p, hsa-miR-6134, hsa-miR-6766-5p, hsa-miR-6720-5p,
hsa-miR-6736-3p, hsa-miR-2276-5p, hsa-miR-939-3p, hsa-miR-320a-3p, hsa-miR-186-3p, hsa-miR-6779-5p, hsa-miR-6864-3p, hsa-miR-19b-3p, hsa-miR-550b-2-5p, hsa-miR-1273h-5p, hsa-miR-1307-3p, hsa-miR-4755-3p, hsa-miR-7854-3p, hsa-miR-27a-3p, hsa-miR-3975, hsa-miR-580-5p, hsa-miR-219b-3p, hsa-miR-3914, hsa-miR-766-5p, hsa-miR-4661-3p, hsa-miR-4257, hsa-miR-665, hsa-miR-4538, hsa-miR-5697, hsa-miR-3609,
hsa-miR-7-5p, hsa-miR-3939, hsa-miR-30a-5p, hsa-miR-4713-5p, hsa-miR-18a-3p, hsa-miR-1252-3p, hsa-miR-124-3p, hsa-miR-7977, hsa-miR-6747-3p, hsa-miR-7161-3p, hsa-miR-193b-3p, hsa-miR-106a-5p, hsa-miR-6499-3p, hsa-miR-3190-5p, hsa-miR-378a-5p, hsa-miR-6715b-5p, hsa-miR-6867-3p, hsa-miR-6769a-5p, hsa-miR-4692, hsa-miR-5187-3p, hsa-miR-6513-5p, hsa-miR-6890-3p, hsa-miR-6756-5p, hsa-miR-95-5p, hsa-miR-6814-5p,
hsa-miR-3913-5p, hsa-miR-4772-3p, hsa-miR-20a-5p, hsa-miR-3175, hsa-miR-6745, hsa-miR-3689c, hsa-miR-3689a-3p, hsa-miR-1827, hsa-miR-5006-5p, hsa-miR-6768-3p, hsa-miR-30d-5p, hsa-miR-3133, hsa-miR-7847-3p, hsa-miR-149-3p, hsa-miR-8062, hsa-miR-1343-3p, hsa-miR-4262, hsa-miR-877-3p, hsa-miR-149-5p, hsa-miR-106b-5p, hsa-miR-8079, hsa-miR-6763-5p, hsa-miR-30e-5p, hsa-miR-3160-3p, hsa-miR-16-2-3p,
hsa-miR-4678, hsa-miR-4638-5p, hsa-miR-4267, hsa-miR-129-5p, hsa-miR-939-5p, hsa-miR-324-5p, hsa-miR-6825-5p, hsa-miR-30c-5p, hsa-miR-6748-5p, hsa-miR-329-3p, hsa-miR-33a-3p, hsa-miR-6852-5p, hsa-miR-194-5p, hsa-miR-7160-5p, hsa-miR-574-3p, hsa-miR-30c-2-3p, hsa-miR-363-5p, hsa-miR-1202, hsa-miR-8055, hsa-miR-548s, hsa-miR-335-5p, hsa-miR-23b-5p, hsa-miR-3672, hsa-miR-6780a-5p, hsa-miR-6769b-5p,
hsa-miR-181b-5p, hsa-miR-590-3p, hsa-miR-6514-3p, hsa-miR-3156-5p, hsa-miR-6851-5p, hsa-miR-3135a, hsa-miR-639, hsa-miR-650, hsa-miR-455-3p, hsa-miR-7107-5p, hsa-miR-550a-3-5p, hsa-miR-3921, hsa-miR-1293, hsa-miR-7106-5p, hsa-miR-6871-3p, hsa-miR-6883-5p, hsa-miR-4733-5p, hsa-miR-3664-3p, hsa-miR-8485, hsa-miR-508-5p, hsa-miR-651-5p, hsa-miR-6785-5p, hsa-miR-6869-5p, hsa-miR-186-5p, hsa-miR-1976,
hsa-miR-4768-3p, hsa-miR-6807-5p, hsa-miR-181c-5p, hsa-miR-640, hsa-miR-4269, hsa-miR-4485-5p, hsa-miR-4453, hsa-miR-4695-5p, hsa-miR-130b-3p, hsa-miR-1281, hsa-miR-1537-5p, hsa-miR-4427, hsa-miR-6790-3p, hsa-miR-1250-3p, hsa-miR-7162-3p, hsa-miR-30b-5p, hsa-miR-5089-5p, hsa-miR-544b

microRNA set: S-adenosyl-L-methionine binding (GO:1904047)
